# ZNF236 (zinc finger protein 236)

Organism: Homo sapiens
Source: ChEA3 tissue library, retina
Content: genes co-expressed with the factor in samples of this tissue

Co-expressed genes (300):
ZNF407, GAN, BANP, CEP192, TRAPPC8, ZNF543, WDR7, MGA, TANGO6, SNX29, ZNF91, ANKRD12, MFSD11, ZNF544, RP11-849F2.7, ZNF573, TASP1, LYST, NRSN1, ANKS3, ABCA10, CHD9, BRWD1, NFATC3, CCSER1,
RP11-632K20.7, INTS2, ACOX1, ZNF805, LNPEP, PDE8A, ITPR2, CTD-3138B18.4, ZNF460, SLC4A7, EFCAB13, HAPSTR1, SUZ12P1, PRELID2, VPS13D, MLH3, SCLT1, RALGAPA1, DENND4A, NSFP1, ZNF516, SFMBT2, ZNF525, AGTPBP1, EVI5,
CFAP47, PCCA, TNRC6B, MAP3K1, ZNF800, RAD54B, BACH1, UBR1, DHTKD1, NF1, FSBP, OMA1, ATF7IP2, ARHGAP10, PARGP1, KRT8P46, KIF16B, HERC1, XIAP, ZNF780B, LIN7C, ARK2N, TTBK2, EML6, CASP8AP2,
RIMS2, CFAP263, SCAPER, MED13, PTK2, CAMSAP1, WNK3, ULK4, RTTN, ZNF782, RP11-235E17.2, VWA8, STPG2, ZNF808, RBP3, LRRC37A15P, RIMS1, ZBTB46, HECTD1, CCDC7, TAOK1, RPS6KA6, CHD6, PNRC1, CEP112,
ZNF625, SYDE2, PRKD3, RP11-231C14.6, AC011330.5, CEACAM16, HIPK3, USH2A, USP10, EYS, GALK2, AIPL1, RMC1, DNAAF11, TULP4, BBS9, TMEM232, DYNC2H1, CATSPERT, TMEM67, GUCY2F, RP3-400B16.2, SLC1A2, AL356053.1, RP11-98J23.2,
HERC2, ZBTB24, RP11-206L10.8, ARHGAP12, SV2B, VMA21, DISC1, PCDH15, TRPV1, FAM169A, WDR20, LMTK2, YPEL2, DPY19L2P2, DMD, SHPK, ZFX, ESCO1, AKAP10, MYO5B, FMN1, RP4-791K14.2, GON4L, HACE1, RANBP17,
LRRC37A2, CDK13, TCF20, TRPC1, LIFR, EXOSC6, RP11-237P21.1, AC096949.1, KIAA0825, ZNF283, SNRPGP4, AC007389.1, DPY19L1P1, QRICH2, PHLPP2, DNHD1, PARG, KIAA0513, ZNF394, EML5, CLEC16A, FAM171B, KLHL11, EXOC6, THSD1,
CT45A11P, TRAJ44, WDR74, GAPVD1, DHX8, ZNF880, USP32, RGPD8, RP11-689E3.2, DNAH14, CLPB, ZNF564, ANO2, RP11-667F9.1, ANKAR, AQP4, DPP8, DHX16, CCDC134, SGTB, NCOR1, GUCA1B, NEK10, FBXL13, ZFAT,
RP11-403I13.4, SLX4IP, TRAJ23, RP11-582E3.4, ZZZ3, TNRC6C, FSCN2, THSD7B, KRABD2, ACSL6, SLC4A10, CACNA1F, PLCH2, TRAJ38, PWWP2AP1, RP5-1136G13.1, DNAH7, CDKL4, BRD10, ALG10B, PHF20, GUCY2D, UBE3A, GPR75, SCAF8,
TADA2A, MAN1A2, DIP2A, ZPBP, RP11-822E23.6, TMEM215, SMAD2, CD47, RP11-382M14.1, PARD6B, HSPA4L, AL513412.1, PCNX2, SDHAP1, PDE6A, TRAJ39, FBXL17, OR5P3, TRAJ19, CEP44, TRAJ17, MC4R, GNB1, SIPA1L1, DNAJC5,
BIRC6, RLIM, SNTB2, PRKCE, GRK4, TRAJ26, ZNF699, MTA2, PPP3R1, TIGD4, ARFGEF1, BPTF, CCDC146, BCLAF3, AMFR, PLA2G12B, TMEM220, DGKE, DLG4, C1orf141, DNAJB14, TRIM37, NAB1, WDR47, HYCC2,
HTR4, SPATA7, C1QL3, CSPP1, HPS5, RASSF2, TIAM1, AHI1, TF, GABRA1, HELZ, ELSPBP1, FHOD3, RP11-707M1.1, RBSN, TRAJ37, AC026348.1, LRRC8B, EXOC8, TTC39C, ENO1P4, LPGAT1, RGS9, TRAJ33, SLC8A1
